microRNA set: Sema4a
Species: Mus musculus
Database: miEAA, miRTarBase mature

microRNAs (2):
mmu-miR-149-5p, mmu-miR-24-3p
